Pseudomonas reinekei: curated Gene Ontology annotations
Source: UniProt-GOA
Evidence codes: EXP inferred from experiment

4-carboxymethyl-4-methylbutenolide mutase activity (molecular function, GO:0047469)
- mmlI (4-carboxymethyl-4-methylbutenolide mutase): enables, EXP PMID:19801657
